# Chromosome 15q tetrasomy

Organism: Homo sapiens
Source: Enrichr library Rare Diseases AutoRIF ARCHS4 Predictions
Set type: genes associated with a disease
Resource: https://amp.pharm.mssm.edu/geneshot/

Genes (200):
CAMK1D, DIRAS2, GNAO1, KIAA0513, RP11-536C10.3, NEDD4, AL023806.1, CABP1, RAB11FIP4, BLOC1S6, ATP9B, NFASC, CDK5R1, GAS7, KCNT1, FAM241A, AK5, MCF2L2, SHISA9, GLB1L3, MX2, PCSK7, STXBP1, PDE1B, MGAM,
CCDC122, SYN1, HLA-DQA1, SLC6A19, BSN, SIDT2, AP4S1, ATP10B, SFT2D2, ARHGEF7, PGM5P2, DLGAP3, PSD4, MORC4, MYT1L, CYB5R4, CDHR5, CLN5, CFAP69, CAMKK2, CYP46A1, SLC22A17, FSIP2, TCAF2, ACOT11,
TPPP, ZNF793, KCNV1, ARHGEF9, RP11-307A17.2, FAIM2, PSD, ANPEP, CFLAR, TNK2, PTK2B, FGF13, GABBR1, RPAP2, CDKL5, SLC12A5, ADAM32, KIAA1328, XAF1, SLC5A1, IDS, SYP, IQSEC1, ZNF382, DPEP1,
HTN1, SPTBN4, GPR155, RASEF, MTURN, SLC15A1, FTO, CHN1, PEX5L, KIF5A, ALPK1, TMEM212, UNC13A, B3GAT1, TMEM182, MEP1A, UNC80, ZNF471, RILPL2, PNMA8B, TTC7B, STX1B, WDPCP, INTU, REXO1L1P,
RP11-10O17.1, RNF125, CCDC125, MYO15B, ZC3H11D, SULT4A1, SCN2A, MAPK8IP2, ATXN3, PLEKHM1P1, SLC6A17, SLC5A12, PAK1, RP11-452D12.1, CACNB4, GABRA1, ASPA, MS4A10, FAM228B, SLC7A9, SIRPA, XPNPEP2, SNAP91, FRRS1L, SYT1,
PEX26, SRD5A1, PLB1, HAPLN4, CAMK2A, MAPK8IP3, SOWAHA, SULT1B1, AAK1, GBP4, HELB, KCNJ9, APOL6, CYB5R5, DLGAP1, CACNA1B, KYNU, TMEM130, C5AR2, ZNF519, VAMP2, TMEM45A, FBXO15, KCNAB2, SYN2,
KPNA5, MIPOL1, NOPCHAP1, SCN3B, LMTK1, SZT2, ORAI2, RPH3A, DGKZ, SNAP25, SLC27A1, CBX7, RUNDC3A, ASB3, AGAP2, VSNL1, PHYHIP, DISP2, YPEL3, SCAMP5, SECTM1, ODF2L, SLC17A7, WTIP, DNM1,
SLC8A2, TMEM236, MYLK3, FRK, PIK3R1, RASA4, HPCAL4, MYO1A, NLRP1, RPS6KA5, CCDC169, KCNA2, CHD5, CAMTA2, CYSLTR1, PCDHA4, CDHR2, HPCA, NAPB, RP11-153M7.3, CREG2, ASTN2, SAMD9L, SV2B, CCDC88B
